# phospholipid scramblase activity (GO:0017128)

Organism: Mus musculus
Source: miEAA, GO Annotations indirect mature

microRNAs (36):
- mmu-let-7b-5p
- mmu-miR-1192
- mmu-miR-1199-5p
- mmu-miR-1224-5p
- mmu-miR-132-3p
- mmu-miR-15a-5p
- mmu-miR-190a-5p
- mmu-miR-194-5p
- mmu-miR-1967
- mmu-miR-212-3p
- mmu-miR-290a-5p
- mmu-miR-292a-5p
- mmu-miR-298-5p
- mmu-miR-340-3p
- mmu-miR-34a-5p
- mmu-miR-3569-3p
- mmu-miR-421-3p
- mmu-miR-452-3p
- mmu-miR-466f-3p
- mmu-miR-466l-3p
- mmu-miR-466q
- mmu-miR-467f
- mmu-miR-495-3p
- mmu-miR-499-3p
- mmu-miR-505-3p
- mmu-miR-541-5p
- mmu-miR-669c-3p
- mmu-miR-683
- mmu-miR-706
- mmu-miR-709
- mmu-miR-717
- mmu-miR-742-3p
- mmu-miR-743a-3p
- mmu-miR-743b-3p
- mmu-miR-7b-5p
- mmu-miR-9-5p
